Organism: Homo sapiens
Source: Enrichr library TRANSFAC and JASPAR PWMs
Set type: genes with a predicted binding motif of a transcription factor near the promoter
Resource: http://jaspar.genereg.net/html/DOWNLOAD/

Genes (479):
ENG, LILRA4, TRPM1, SYCP2, GIMAP8, A4GALT, SLC4A4, KLK6, LIAT1, KLHDC2, RPLP0, GSTK1, ARF1, RDH13, SOCS2, RHBDF2, LRP4, COL14A1, TGIF1, SNX29, NIPAL3, SDS, ZNF69, ACY1, CTNND1,
RNF207, EIF3CL, SYCP3, EIF4G3, LTN1, ACYP2, ZNF573, YIPF2, KRT24, EXOSC4, PCED1B, RER1, NLRP14, ACTL10, CCDC43, C7, IL27, PIK3IP1, ELMO1, HLA-DMB, DPH3P1, NDUFC1, PPM1M, VKORC1L1, TMEM8B,
STX19, CCT3, SLC9C1, OTOF, AFAP1L1, BCAS4, S1PR2, SCIMP, DAZAP2, ZBTB12, TBC1D7, TIMP1, ITGAL, CCAR1, CSF3, SNU13, EZR, VSIG10, APAF1, CEP83, NUP153, SHROOM1, CARD14, CD48, PLCG2,
GUCY2D, BCAS2, C1orf226, SNRPE, PPP1R12B, TMEM216, RAI1, PRKCZ, GLOD5, DNAJB1, H1-7, MAT2B, ULK4, AIF1L, GCH1, MDM2, SERF2, DAGLA, KCNIP1, AKAP3, HARS1, SMN2, SAC3D1, CSNK1E, GJD3,
ARL10, RNF138, UBR5, ACACA, ZDHHC9, CEP57L1, SAXO5, LDHD, SLC7A13, ABCG1, IPO11, DOLPP1, ZNF692, NFE2, DRAM1, FAM217B, DPP8, PTPRA, ZMYND10, FZD9, MRPS14, CYB561A3, ATP8B3, PABIR2, RPA2,
AGO1, FSD1, ZNF474, TIAM2, RSPO4, LINGO3, ZNF701, PHB2, SLC25A22, YIF1B, EFCAB3, IL31RA, RLN1, TSGA10IP, GALNT8, MCM5, MYOZ1, GCDH, YPEL1, PDE6A, TMEM184A, TAB1, IPO5, SEC14L1, MGARP,
HVCN1, TXNDC15, SKA3, LYSMD1, FERMT3, AREG, EHD2, C20orf144, MRPL27, TYROBP, CFAP144, CAMK2N2, ANKRD52, ZBTB40, PDCL3, PPP1R27, HTR1F, MAP1LC3C, SERPINC1, CHID1, SLC2A5, HSF1, BCL7B, RIOK3, FBXW8,
CNNM1, OBI1, ZAN, TMEM126A, GH1, GARIN5B, HNRNPUL1, PIK3C2B, TOMM20L, TMEM134, XPO1, SLC30A6, CDC50A, MPHOSPH9, ELAC2, EVPLL, FASN, GSPT2, FUT2, HDC, TMIGD2, TMEM205, CNR2, MANBAL, PXMP2,
BTBD8, RPS3, NOLC1, CSHL1, PLAUR, CBLC, IL2RA, TPD52, BDKRB1, MPO, ANO9, ENOX1, SPAG5, AIMP2, LMAN1L, BTBD6, PSMD9, TCEAL4, PLA2G2A, PNKP, UPF3B, KANK4, MCM8, SPATA46, PSMD8,
OPN1MW, CDK5R1, MMS22L, NELFCD, GSPT1, LDHC, TBX6, DEFB129, THTPA, SGSM3, BAIAP2L1, DAG1, CAMLG, SLC9A1, TNFAIP8L2-SCNM1, GLE1, FAM43A, C5, HIPK4, OIP5, ZFP82, TESMIN, DHX34, HS3ST5, TMEM11,
POLDIP3, KLK15, PDK4, TTYH3, SORD, SAMHD1, TBC1D12, CCL15, ARG2, SPDYE6, DERL3, SMG9, DOC2A, C22orf31, HMG20B, PROK1, ATP5F1B, RPS25, NLRP9, EIF3C, SIK2, PRAMEF20, NOL12, ZNF789, PSMF1,
ZNF556, BCOR, BTRC, APOL2, RPS6KB2, FLYWCH1, MED11, SAG, LXN, CLEC4E, KIAA1328, RPL11, VAV1, ARHGEF15, DNAJC30, GTSF1L, IDH1, RWDD2B, ECHDC3, COLGALT1, MAVS, MCM6, ST6GALNAC6, P2RY8, TMEM17,
ADCY10, ERP29, CES4A, SEC14L3, ALKBH7, SRSF3, SMN1, CCDC32, FAM90A1, FAM124B, CACNB1, CCDC170, CTCF, FAM178B, AP1M1, TYMS, LOC100293516, PAPOLG, DCAKD, FLNB, PDCL2, LPO, SLC25A26, SETX, STK16,
C2orf68, GALK1, TPST2, DNAH10, KCNH4, ZNF184, EXOC7, NOTO, CD300LF, SYTL2, KIF22, MYL6B, EFCAB5, TBL2, LUC7L3, TRIM59, COQ6, PRR19, C1GALT1C1, ATP8A2, TNPO2, CYP2F1, CAMK2B, SNTB2, ALG3,
RNF216, SVIP, ZNF12, GPATCH1, ARPC3, FGL1, ASF1B, SMYD5, RAD9A, PRSS57, VPS33B, ATP6V0E1, PXK, RPL9, SLC26A10P, DPY19L4, CFAP96, ATIC, FBXO43, MED18, C19orf33, TRPV1, NAPSA, TAF1D, RPN1,
CETP, MRNIP, STRA6, DEFB123, XIRP1, ZC3H14, FBXL18, LOC647310, ZNF814, IFT38, AURKAIP1, SLC25A25, STPG1, TBCCD1, FAM53C, HSD17B14, ZNF138, GET1, OGA, GRB2, TLK1, B3GNT4, DTNB, IMPDH2, GSDMD,
MAPRE3, UBXN2B, FOXO4, MED15, SOX30, SAMD14, MLKL, ZNF468, MOK, GPR160, NIT1, NPS, TRAPPC9, UFSP2, APOC1, MDFIC, RPL19, SH2B1, NR1D2, TNFRSF4, INTS4, PTPRB, SUN1, IDH2, OIT3,
METTL1, CFAP74, CFAP36, BCAS1, ZNF320, ZNF207, ACOT6, SPRYD4, MYMK, SACK1A, UQCC2, EIF2B4, AUH, SPATA24, BBX, LY96, CDK11B, SERPING1, STX12, MLLT1, EFEMP2, ADAM20, DNAJB12, TARS2, PHKG1,
OPN1MW2, SLC28A3, RINL, FOLR3, COG1, CCDC157, WASHC4, GMPS, RAD54B, CSH1, TMC7, C4BPB, OR7D2, CLASRP, NDUFA12, UBE2D4, TIPE2, TRADD, NLRP12, PIWIL3, NPLOC4, SATB2, ZNF382, MORN3, IDE,
CDK11A, BBOF1, C1QA, CBX5

Set: NR1H2 (human)
